Set: finger syndactyly
Species: Homo sapiens
Database: Harmonizome dataset HPO Gene-Disease Associations
Description: Webbing or fusion of the fingers, involving soft parts only or including bone structure. Bony fusions are revered to as bony Syndactyly if the fusion occurs in a radio-ulnar axis. Fusions of bones of the fingers in a proximo-distal axis are refered to as Symphalangism. (Human Phenotype Ontology, HP_0006101)
Link: http://compbio.charite.de/hpoweb/showterm?id=HP:0006101
Set type: phenotype
Association: gene-phenotype associations by mapping disease genes to disease phenotypes
Measurement: association by data aggregation

Genes (145):
- AKT1 (AKT serine/threonine kinase 1)
- DLX5 (distal-less homeobox 5)
- BRIP1 (BRCA1 interacting DNA helicase 1)
- IFT43 (intraflagellar transport 43)
- WDPCP (WD repeat containing planar cell polarity effector)
- MMP1 (matrix metallopeptidase 1)
- BBS1 (Bardet-Biedl syndrome 1)
- BTRC (beta-transducin repeat containing E3 ubiquitin protein ligase)
- LZTFL1 (leucine zipper transcription factor like 1)
- SALL1 (spalt like transcription factor 1)
- RBM8A (RNA binding motif protein 8A)
- WDR35 (WD repeat domain 35)
- HOXA11 (homeobox A11)
- GPC4 (glypican 4)
- FANCI (FA complementation group I)
- SMOC1 (SPARC related modular calcium binding 1)
- ERF (ETS2 repressor factor)
- BHLHA9 (basic helix-loop-helix family member a9)
- HES7 (hes family bHLH transcription factor 7)
- ESCO2 (establishment of sister chromatid cohesion N-acetyltransferase 2)
- GRIP1 (glutamate receptor interacting protein 1)
- DHCR7 (7-dehydrocholesterol reductase)
- TTC8 (tetratricopeptide repeat domain 8)
- ARL6 (ARF like GTPase 6)
- SLX4 (SLX4 structure-specific endonuclease subunit)
- ABCC9 (ATP binding cassette subfamily C member 9)
- ERCC4 (ERCC excision repair 4, endonuclease catalytic subunit)
- TCTN3 (tectonic family member 3)
- BBS12 (Bardet-Biedl syndrome 12)
- PALB2 (partner and localizer of BRCA2)
- RAD51C (RAD51 paralog C)
- PTDSS1 (phosphatidylserine synthase 1)
- PTCH1 (patched 1)
- KCTD1 (potassium channel tetramerization domain containing 1)
- GLI3 (GLI family zinc finger 3)
- PHGDH (phosphoglycerate dehydrogenase)
- KIFBP (kinesin family binding protein)
- WNT10B (Wnt family member 10B)
- SEMA5A (semaphorin 5A)
- FGFR1 (fibroblast growth factor receptor 1)
- GJB6 (gap junction protein beta 6)
- KIF7 (kinesin family member 7)
- RBPJ (recombination signal binding protein for immunoglobulin kappa J region)
- ORC1 (origin recognition complex subunit 1)
- FRAS1 (Fraser extracellular matrix complex subunit 1)
- FGFR3 (fibroblast growth factor receptor 3)
- BCOR (BCL6 corepressor)
- DLL3 (delta like canonical Notch ligand 3)
- RB1 (RB transcriptional corepressor 1)
- MKKS (MKKS centrosomal shuttling protein)
- LFNG (LFNG O-fucosylpeptide 3-beta-N-acetylglucosaminyltransferase)
- ANKRD11 (ankyrin repeat domain 11)
- PTEN (phosphatase and tensin homolog)
- FANCB (FA complementation group B)
- BLM (BLM RecQ like helicase)
- LRP4 (LDL receptor related protein 4)
- CTNND2 (catenin delta 2)
- FGF10 (fibroblast growth factor 10)
- LMBR1 (limb development membrane protein 1)
- CCBE1 (collagen and calcium binding EGF domains 1)
- FGD1 (FYVE, RhoGEF and PH domain containing 1)
- FANCF (FA complementation group F)
- FANCE (FA complementation group E)
- MEGF8 (multiple EGF like domains 8)
- MESP2 (mesoderm posterior bHLH transcription factor 2)
- SLURP1 (secreted LY6/PLAUR domain containing 1)
- VPS13B (vacuolar protein sorting 13 homolog B)
- BBIP1 (BBSome interacting protein 1)
- BBS2 (Bardet-Biedl syndrome 2)
- GPC3 (glypican 3)
- TRIM32 (tripartite motif containing 32)
- WDR19 (WD repeat domain 19)
- LAMB3 (laminin subunit beta 3)
- PITX1 (paired like homeodomain 1)
- KCNJ8 (potassium inwardly rectifying channel subfamily J member 8)
- EZH2 (enhancer of zeste 2 polycomb repressive complex 2 subunit)
- NAA10 (N-alpha-acetyltransferase 10, NatA catalytic subunit)
- LAMA3 (laminin subunit alpha 3)
- FANCD2 (FA complementation group D2)
- NECTIN4 (nectin cell adhesion molecule 4)
- NOG (noggin)
- CDH3 (cadherin 3)
- NSD1 (nuclear receptor binding SET domain protein 1)
- FANCA (FA complementation group A)
- FAT4 (FAT atypical cadherin 4)
- FBXW4 (F-box and WD repeat domain containing 4)
- CCDC22 (CCC complex scaffolding subunit CCDC22)
- FANCL (FA complementation group L)
- ROR2 (ROR family WNT receptor 2)
- DHODH (dihydroorotate dehydrogenase (quinone))
- TWIST1 (twist family bHLH transcription factor 1)
- HOXD13 (homeobox D13)
- IFT27 (intraflagellar transport 27)
- OFD1 (OFD1 centriole and centriolar satellite protein)
- ARHGAP31 (Rho GTPase activating protein 31)
- WASHC5 (WASH complex subunit 5)
- WNT5A (Wnt family member 5A)
- IKBKG (inhibitor of nuclear factor kappa B kinase regulatory subunit gamma)
- IRF6 (interferon regulatory factor 6)
- SIX6 (SIX homeobox 6)
- WNT7A (Wnt family member 7A)
- BBS10 (Bardet-Biedl syndrome 10)
- BBS5 (Bardet-Biedl syndrome 5)
- SHH (sonic hedgehog signaling molecule)
- PORCN (porcupine O-acyltransferase)
- DOCK6 (dedicator of cytokinesis 6)
- COL7A1 (collagen type VII alpha 1 chain)
- SOST (sclerostin)
- GDF5 (growth differentiation factor 5)
- DCHS1 (dachsous cadherin-related 1)
- FNBP4 (formin binding protein 4)
- NOTCH1 (notch receptor 1)
- FLNB (filamin B)
- RIPK4 (receptor interacting serine/threonine kinase 4)
- CEP290 (centrosomal protein 290)
- CHRNG (cholinergic receptor nicotinic gamma subunit)
- BBS4 (Bardet-Biedl syndrome 4)
- NECTIN1 (nectin cell adhesion molecule 1)
- BMP4 (bone morphogenetic protein 4)
- NPHP1 (nephrocystin 1)
- BBS7 (Bardet-Biedl syndrome 7)
- FGFR2 (fibroblast growth factor receptor 2)
- TP63 (tumor protein p63)
- SEM1 (SEM1 26S proteasome subunit)
- FANCC (FA complementation group C)
- TBX5 (T-box transcription factor 5)
- FANCG (FA complementation group G)
- PIK3CA (phosphatidylinositol-4,5-bisphosphate 3-kinase catalytic subunit alpha)
- IFT122 (intraflagellar transport 122)
- EOGT (EGF domain specific O-linked N-acetylglucosamine transferase)
- PAX3 (paired box 3)
- EFNB1 (ephrin B1)
- BBS9 (Bardet-Biedl syndrome 9)
- LAMC2 (laminin subunit gamma 2)
- MIPOL1 (mirror-image polydactyly 1)
- PIEZO2 (piezo type mechanosensitive ion channel component 2)
- SALL4 (spalt like transcription factor 4)
- FERMT1 (FERM domain containing kindlin 1)
- BRCA2 (BRCA2 DNA repair associated)
- MKS1 (MKS transition zone complex subunit 1)
- HDAC4 (histone deacetylase 4)
- FREM2 (FRAS1 related extracellular matrix 2)
- GJA1 (gap junction protein alpha 1)
- FANCM (FA complementation group M)
- SDCCAG8 (SHH signaling and ciliogenesis regulator SDCCAG8)
